# mitotic G2/M transition checkpoint

Organism: Arabidopsis thaliana
Source: Gene Ontology annotations
Aspect: biological process
Evidence codes: IBA biological aspect of ancestor

A cell cycle checkpoint that detects and negatively regulates progression from G2 to M phase as part of a mitotic cell cycle.

Genes annotated directly (3):
- AT5G63690 (Nucleic acid-binding, OB-fold-like protein): involved in, IBA
- BARD1 (breast cancer associated RING 1): involved in, IBA
- BRCA1 (breast cancer susceptibility1): involved in, IBA

Further genes annotated to more specific terms (6):
- NBS1 (nijmegen breakage syndrome 1)
- MRE11 (DNA repair and meiosis protein (Mre11))
- ATRAD17 (RADIATION SENSITIVE 17)
- AT3G02860 (zinc ion binding protein)
- AT1G77620 (P-loop containing nucleoside triphosphate hydrolases superfamily protein)
- AT5G52950 (LIM domain protein)

Identifier: GO:0044818
Parent terms: is a mitotic cell cycle checkpoint signaling; is a negative regulation of G2/M transition of mitotic cell cycle
Child terms with annotated genes: mitotic G2 DNA damage checkpoint signaling (3); mitotic DNA replication checkpoint signaling (4)
